TBPL1 (TATA-box binding protein like 1)
Homo sapiens, ChEA3 tissue library, other lower GI

Content: genes co-expressed with the factor in samples of this tissue

Co-expressed genes (300):
C1D, METTL4, TGDS, ZNF92, KIAA1586, VCPKMT, DIMT1, TIPRL, MOB4, MBIP, ZFAND1, TEX30, RNFT1, FPGT, PPP6C, EEF1AKMT2, ERO1B, COMMD10, ZNF230, UBE2V2, ZNF501, MYNN, ARL6, VBP1, MIER1,
TXNDC9, RBM7, SPATA7, TMX1, ARL14EP, COMMD2, MED21, CDADC1, ZNF10, TRUB1, SELENOT, CCNC, ATF1, AZI2, ATG4C, ERGIC2, NUDCD1, GLMN, ZNF181, SIKE1, BTF3L4, ZBTB6, SGPP1, FGFR1OP2, ANKRD13C,
HELQ, MTERF3, TTC33, WDR44, PMS1, THAP1, CATSPERT, POGLUT1, NECAB1, NUDT11, NXT2, TRMT13, ETAA1, TMEM267, FASTKD2, ZHX1, ACTR6, NSL1, TRMT61B, GNPDA2, TIGD7, EIF1AX, GOPC, ZBTB26, LTV1,
NIPSNAP3B, CIBAR1, RBAK, MBLAC2, LRRC40, TSNAX, RP11-64D22.1, ZNF781, BBS10, FANCL, HCFC2, RPE, PCGF6, RRAGB, SCRN3, CCDC126, CDC27, ING3, UBE2D1, NR2C1, CDC37L1, ZNF658, AC079753.4, CTD-2623N2.3, CCDC82,
E2F6, PSMD12, PARP11, MICU3, TAS2R20, RP13-210D15.8, POLR3F, PEX3, KLHDC1, SAXO6, PPAT, AC069282.6, CCNJ, RP11-603J24.9, TFAM, RP3-468K18.6, TRAM1L1, UBE2K, TVP23B, RIMOC1, UCHL5, DTWD1, NUDT10, IFIT5, CRYZP1,
PP2D1, ZNF625, CUL5, DDX20, TRAPPC13, PSMD10, ZBED5, SMC5, CNOT7, ZNF449, RBPJ, MAK16, SPATA2P1, INTS13, ABHD10, FAM217B, AC008914.1, TAF5, SPRTN, ZNF680, TMX3, FAM76B, ZBTB33, LYSMD3, MTNAP1,
FRS2, ELOCP19, RSL24D1, SOCS4, UBLCP1, CALM2P2, ZKSCAN8P1, RFXAP, MANEA, DPM1, OSTCP1, POLI, RP11-474D14.2, RBM45, TAF9B, STAM2, GTF2A1, RP11-110I1.5, DUSP11, ZNF354C, RWDD4, KRR1, CNEP1R1, MYBL1, ALG6,
FAM114A2, ZDHHC17, TBC1D15, WDR5B, ARFIP1, DNAJB14, PCNP, NMD3, RP11-526D8.11, LRRC70, PPP2R2A, CATSPERE, RAB28, CNIH1, BBS12, PRPF40A, FBXO33, DNAJC25-GNG10, ZNF624, XRCC4, LZTFL1, VN1R83P, VMA21, TUBE1, RP11-255H23.5,
ZNF326, ATP11C, APLF, EIF4EP1, CSNK1G3, TRIM60P18, ABCA11P, ZFP69, MSANTD4, C4orf46, GABPB1, RIOK2, FOXD4L5, TAF1A, ELOVL4, VN1R81P, GXYLT1, BMI1, SMIM13, HSF2, IMPG1, TRMT11, ASF1A, OSBPL8, BBS7,
AC008746.5, RP3-382I10.7, USP1, PPP4R1L, PSMD5, RP11-210N13.1, MINDY3, C18orf54, SLC22A16, FASTKD3, ELMOD2, MZT1, SLC36A4, TAS2R14, AMZ2P1, CTD-2561J22.2, CTC-493P15.2, RP11-777F6.3, AACSP1, PRTFDC1, EMC2, ZNF214, ZNF726, CMTR2, ZMYM1,
RP11-724O16.1, TRIM23, HDHD2, C1orf52, SYCP2, RP11-611L7.2, QKI, ARL13A, SLC25A36, LRRC39, RP11-686D22.3, NEDD1, MIS18BP1, TMEM263, EPM2AIP1, IGIP, SYT15, COMMD8, RNF146, CARNMT1, RP11-835E18.4, GSTA4, VAMP4, ZNF25, ZNF195,
B3GLCT, POC5, ZFP37, GOLT1B, LIG4, SUMO1, RCHY1, HAT1, RP11-586E1.1, BIRC2, PIGK, DCAF16, DCAF13, RP11-397J20.1, SMARCAD1, SMIM10, TMEM167A, CUL2, BORA, CDO1, CSTF3, GPRASP3, SLC68A2P, PATE2, IFT25
